microRNA set: monoamine:proton antiporter activity (GO:0015311)
Species: Mus musculus
Database: miEAA, GO Annotations indirect mature

microRNAs (6):
- mmu-miR-24-3p
- mmu-miR-3076-5p
- mmu-miR-3109-3p
- mmu-miR-340-5p
- mmu-miR-362-5p
- mmu-miR-705
